Organism: Caenorhabditis elegans
Source: Gene Ontology annotations
Aspect: molecular function
Evidence codes: IBA biological aspect of ancestor; IEA electronic annotation

Genes annotated directly (9):
- ard-1: enables, IEA
- B0272.3: enables, IEA; IBA
- dhs-28 (Ketoreductase domain-containing protein): enables, IBA
- ech-1.1 (Trifunctional enzyme subunit alpha, mitochondrial): enables, IEA
- ech-1.2 (Trifunctional enzyme subunit alpha, mitochondrial): enables, IEA
- ech-8 (Enoyl-CoA Hydratase): enables, IBA
- ech-9 (Enoyl-CoA Hydratase): enables, IBA
- F54C8.1: enables, IEA; IBA
- hacd-1: enables, IEA; IBA

GO term: (3S)-3-hydroxyacyl-CoA dehydrogenase (NAD+) activity
Catalysis of the reaction: a (3S)-3-hydroxyacyl-CoA + NAD+ = a 3-oxoacyl-CoA + NADH + H+.
Identifier: GO:0003857
Parent terms: is a oxidoreductase activity, acting on the CH-OH group of donors, NAD or NADP as acceptor
Child terms with annotated genes: long-chain (3S)-3-hydroxyacyl-CoA dehydrogenase (NAD+) activity (2)
